# ripoptosome assembly

Organism: Rattus norvegicus
Source: Gene Ontology annotations
Aspect: biological process
Evidence codes: IEA electronic annotation; ISO sequence orthology; ISS sequence or structural similarity

The aggregation, arrangement and bonding together of a set of components to form a ripoptosome, a protein complex whose formation can induce an extrinsic apoptotic signaling pathway or a necroptotic signaling pathway. The composition of this protein complex may depend on several factors including nature of the signal, cell type and more.

Genes annotated directly (1):
- Ripk1 (receptor interacting serine/threonine kinase 1): involved in, ISS; IEA; ISO

Further genes annotated to more specific terms (2):
- Cyld (CYLD lysine 63 deubiquitinase)
- Ripk3 (receptor-interacting serine-threonine kinase 3)

Identifier: GO:0097343
Parent terms: is a protein-containing complex assembly
Child terms with annotated genes: ripoptosome assembly involved in necroptotic process (3)
